Relations of Homo sapiens SULF1 in MSigDB transcription factor motif sets, through Pathway Commons

SULF1 has its expression controlled by ATF2; CBFA2T2; CBFA2T3; CEBPA; CEBPB; FOXF2; GATA1; HLF; LEF1; LHX3; MYB; NFIL3; NR1H3; PITX2; POU3F2; RUNX1; SMAD4; TAL1; TCF3; TCF4; VSX1; XBP1; ZHX2; ZIC3.